Organism: Homo sapiens
Source: DisGeNET, all sources
Class: Neoplastic Process

Score below 0.1, mostly text-mined (25):
PDXP CDKN2A CYP2B6 STS BCL2 CST6 CTSL VEGFD FLT4 HLA-A HLA-DQA1 MMP1 MMP2 POU5F1 SLC2A1 SULT1A1 VEGFC NSD2 ST8SIA4 KLF4 PYCARD ST6GALNAC5 LINC01191 POU5F1P3 POU5F1P4

Disease: Cervix Intraepithelial Neoplasia Grade 3 AJCC v7
UMLS: C2987516
